hsa-miR-4722-5p
Homo sapiens, Harmonizome dataset TargetScan Predicted Conserved microRNA Targets

Link: http://www.targetscan.org/cgi-bin/targetscan/vert_70/targetscan.cgi?mirg=hsa-miR-4722-5p
Set type: microRNA
Association: target gene-microRNA associations predicted using conserved miRNA seed sequences
Measurement: association by computational motif search

Genes (349):
SLC24A4, NENF, PISD, SETD2, OLFML2A, DAP, LOC154872, NCOA2, PHF12, LBR, THRAP3, USP15, TNPO1, MSL2, RAB14, CLPS, AHCYL2, CABP1, KLC1, MYL3, MYO18A, RSPO2, VAMP3, CYRIB, DGKI,
CDC26, UQCRQ, TLE4, GOLGA1, SPTBN4, RAB8B, TMEM63C, TMEM217, CHD2, CDCA7, TMEM33, DOCK3, ZFAND3, SNX1, CRISPLD1, GBA2, NFAT5, PRRT2, CD300LG, CD320, NALF2, MEF2C, ATXN1L, ABI2, HIF1AN,
HTR3D, SOX13, BTF3L4, C11orf68, CPLX1, KCND1, GP5, TSPAN11, FOXP1, CORO6, KIAA1549, RNGTT, CCL21, ACP7, BRD4, DUS1L, NCOR1, PRM1, PELI3, DGKE, GON4L, NFYC, BICD2, DBNDD2, UBE2W,
PLXNA4, EPHA8, TM9SF4, CIC, DGKB, GMNC, FLT1, HIPK3, HSF5, PLA2G3, TMEM198, PHYHIP, KCNIP2, PTBP2, CSF3, RMND5A, NRAS, DGKA, LHX6, CD247, SH3BP5L, CAMKV, DESI2, TEAD3, TIGD5,
CS, PAK1, E2F1, COMMD10, MMP24, GTF3C2, TRIM9, HMG20A, KCNH8, ZNF689, MAP2, TAB3, TRIM2, OTUD5, SLC71A2, ZNF710, UBE2R2, NMNAT2, FIGNL2, TCEA1, NDFIP1, PLCB3, FHIP2A, MAPRE2, NTM,
CD47, RPS6KA3, CLVS1, SH2D4B, PAX7, CSNK1G1, KCNF1, SBK1, TRIM44, LUC7L3, SNX11, GFRA1, SEMA4F, RAB2A, RORB, GMFB, DHRS11, SALL2, DCAF10, CHRD, NRIP1, SYNPO2L, DIRAS1, UBE2G1, WSB2,
PCGF5, DPF2, LUZP1, WDTC1, GALNT10, SLC30A4, OTUD1, MARCKS, ZNF605, UPK1A, DORIP1, BRSK2, DOK4, VPS45, SMG5, PHLDA3, CDIN1, YWHAQ, HNRNPD, NAV3, PTPN11, RUBCN, ADISSP, DPYSL5, TTC38,
OSBPL7, MAPKBP1, RAPGEF1, MBD6, CELSR2, STK40, DIRAS2, LETMD1, SLC39A10, SCRN1, SYNJ1, TSPYL5, USP42, ST6GALNAC4, SLAMF8, PA2G4, RASSF5, HSD17B8, PAFAH1B2, RIMS4, TUFM, CHIC1, WSCD2, CELF2, ATXN7,
OLFML3, LYPLA2, VSIR, CDV3, REEP5, AP2M1, COL4A4, TMEM167A, PPP1R18, ABLIM2, EPB41L1, TEAD1, GEMIN7, ARF5, RIMS3, SLC7A8, IQSEC2, TMT1A, RANBP2, SIAH3, CDH24, FOXM1, GLI3, CRELD1, UBQLN4,
HAAO, PSD2, KIF1C, PNPO, SPEG, POU2F2, MAFB, OGT, COPS7B, ZNRF1, SLC2A1, MRPL22, KCNJ12, CTNND1, TTYH2, EFNB1, ELAPOR1, PRPF40B, CYB5R5, SERTAD2, OXSR1, FAIM2, TSPAN9, TMEM35A, DLG3,
YIPF5, ZNF618, DOC2A, CDC42SE1, ABCB9, PCDH17, REPS2, ARMH3, SPOCK2, PARVA, NLRC5, NUDT8, FAM135B, MEIS1, RAVER1, URB2, ENSA, MRC2, SLC4A4, TMEM248, TTC9, RAB11FIP4, CAMTA1, YAF2, ZNF282,
PCYT1B, WIZ, RBM14-RBM4, ALDH7A1, RBM4, LIN28A, SMARCC2, KDELR1, TMEM132E, RC3H1, PAX5, BLCAP, RNF24, GRK2, LRRC4, PURB, ZMIZ1, CELSR1, INKA2, RORA, SPATA2, DBN1, GNAI2, LINC02872, KDM6B,
NHSL3, SMARCD1, ELAVL3, SAP30BP, SSH2, ATG7, TET3, BCL7A, ATG13, DCLK1, SYNCRIP, POU2F1, VAPA, SLC12A4, SV2B, TNRC6C, CYTH1, CCDC85C, CBL, TTBK1, SRGAP3, S1PR2, ATXN1, FAM131B, FAM20B,
UBL4A, BBX, SLF2, TMEM201, MGAT3, PLAGL2, PRELP, ZNHIT6, MOB3B, NUFIP2, HEPACAM, PRTG, ANKRD40, ANKS6, ATF7, VPS53, MLEC, IGSF9B, AMMECR1, IGDCC3, MIDEAS, CYB561D1, SORT1, BTBD3
